Organism: Macaca mulatta
Source: Gene Ontology annotations
Aspect: biological process
Evidence codes: IEA electronic annotation

Genes annotated directly: involved in, IEA (4):
- EXTL3 (exostosin like glycosyltransferase 3)
- LOC716890 (regenerating islet-derived protein 3-alpha)
- SRSF6 (serine and arginine rich splicing factor 6)
- SHOC2 (SHOC2 leucine rich repeat scaffold protein)

GO term: negative regulation of keratinocyte differentiation
Any process that stops, prevents, or reduces the frequency, rate or extent of keratinocyte differentiation.
Identifier: GO:0045617
Synonyms: down regulation of keratinocyte differentiation; down-regulation of keratinocyte differentiation; downregulation of keratinocyte differentiation
Parent terms: is a negative regulation of epidermal cell differentiation; is a regulation of keratinocyte differentiation; is a negative regulation of multicellular organismal process
Regulates: negatively regulates keratinocyte differentiation
